# MP_RETINA_CONE_CELL_DEGENERATION

Organism: Mus musculus
Source: MSigDB 2026.2.Mm, Mammalian Phenotype Ontology

a retrogressive impairment of function or destruction of one of the photoreceptor cell types in the retina, in which the photopigment is in invaginations of the cell membrane of the outer segment

Members (37):
Arl2bp, Asrgl1, C1qtnf5, Cacna1f, Ccdc66, Cep290, Cerkl, Cnga1, Cnga3, Cngb3, Ctnna1, Cx3cr1, Dram2, Elovl4, Fam151b, Gnat2, Gpr75, Gucy2e, Impg2, Iqcb1, Lpcat1, Lrat, Lztfl1, Nrl, Pcare,
Pde6c, Pex1, Rab28, Rho, Rp1, Rpe65, Rpgr, Sdccag8, Spata7, Stra6, Ush2a, Yap1

Exact source: MP:0008444
